Set: pheochromocytoma
Species: Homo sapiens
Database: Harmonizome dataset GeneRIF Biological Term Annotations
Description: A benign or malignant neuroendocrine neoplasm of the sympathetic nervous system that secretes catecholamines. It arises from the chromaffin cells of the adrenal medulla. Clinical presentation includes headaches, palpitations, chest and abdominal pain, hypertension, fever, and tremor. Microscopically, a characteristic nesting (zellballen) growth pattern is usually seen. Other growth patterns including trabecular pattern may also be present. (Experimental Factor Ontology, EFO_0000239)
Set type: biological term
Association: gene-biological term associations from literature-supported statements describing functions of genes
Measurement: association by literature curation

Genes (38):
FH, UCP1, SDHD, VHL, PLAGL1, ADIPOR1, CDKN2C, ADIPOQ, STAT3, KDR, TERT, IL13RA2, INHA, NF1, PRDM16, HRAS, EPAS1, POU5F1, TP53, VCAM1, PLGRKT, UTS2, CHGA, NME1, GALR2,
SPP1, SDHB, FLT1, TMEM127, VEGFA, LGALS3, SDHC, HSP90AA1, GAL, COL18A1, MAX, ADRB3, RET
